Organism: Caenorhabditis elegans
Source: Gene Ontology annotations
Aspect: molecular function
Evidence codes: IDA direct assay

Genes annotated directly (1):
- pir-1 (RNA/RNP complex-1-interacting phosphatase homolog): enables, IDA PMID:33378643

GO term: inorganic triphosphate phosphatase activity
Catalysis of the reaction: H2O + inorganic triphosphate = diphosphate + phosphate.
Identifier: GO:0050355
Synonyms: tripolyphosphatase activity
Parent terms: is a pyrophosphatase activity
